Rett syndrome
Drosophila melanogaster, Alliance of Genome Resources disease annotations

A pervasive developmental disease that is characterized by normal early growth and development followed by a slowing of development, loss of purposeful use of the hands, distinctive hand movements, slowed brain and head growth, problems with walking, seizures, and intellectual disability.

Identifier: DOID:1206
Synonyms: autism, dementia, ataxia, and loss of purposeful hand use; autism, dementia, ataxia, loss of purposeful hand use syndrome; cerebroatrophic hyperammonemia; cerebroatrophic hyperammonemias; Rett's disorder; Rett's syndrome
Parent terms: is a pervasive developmental disorder; is a syndrome; is a X-Linked Intellectual Developmental Disorders
Child terms with annotated genes: congenital variant of Rett syndrome (1)
Evidence codes: IEA electronic annotation

Associated genes (1):
- slp2 (sloppy paired 2): implicated via orthology, IEA based on Foxg1 (Mmu)
